Set: regulation of mitotic nuclear division (GO:0007088)
Species: Caenorhabditis elegans
Database: WormEnrichr library GO Biological Process GeneRIF Predicted zscore
Set type: genes predicted for the term from their co-expression with genes already linked to it

Genes (200):
pig-1 W03C9.2 mbtr-1 dnsn-1 lin-54 top-2 K09E3.7 hpo-40 nasp-2 srgp-1 C08F8.3 hrpf-2 nemp-1 npp-8 meg-3 nmy-2 samp-1 rad-51 rpb-3 act-2 isw-1 T24D1.2 Y24F12A.1 sup-17 rae-1
H04D03.2 mex-5 pash-1 mcm-3 ulp-2 cdl-1 npp-3 ergo-1 tbb-1 cpb-3 npp-10 spd-2 cbd-1 C50E3.5 imb-3 cye-1 rif-1.1 ctf-4 trcs-2 lex-1 apr-1 vrk-1 imb-2 F56C9.6 nefr-1
pole-1 athp-1 ect-2 spt-16 ani-1 rga-3 F26G1.1 egg-3 npp-7 him-17 mel-28 tbc-2 pqn-59 dut-1 swsn-2.2 gla-3 tba-2 dsh-2 patr-1 hat-1 set-21 hsr-9 cdt-2 sin-3 mcm-7
zyg-12 sqv-5 him-1 W06B4.1 dna-2 gon-14 orc-1 gon-4 T07C4.3 D1044.6 dscc-1 F46B6.5 pup-2 hcf-1 puf-5 F40F8.11 mcm-2 cgh-1 sumv-1 spn-4 mut-7 mip-2 cdc-25.1 mre-11 orc-5
rsa-2 npp-19 glp-1 mcm-10 rnp-8 cdk-1 meg-1 klc-1 T05F1.2 tcab-1 scc-1 ntl-2.2 daf-18 ced-9 ifet-1 unc-71 cyk-4 F23D12.2 icp-1 unc-59 F41G3.6 pold-1 cpg-1 rnr-1 mcm-4
rcor-1 smc-4 crml-1 smc-6 hira-1 nos-1 ccep-97 hcp-6 Y77E11A.7 oops-1 meg-4 C49F5.6 fzy-1 zif-1 ari-1.4 ima-2 F33E11.3 sep-1 hcp-4 wago-1 zen-4 mes-1 lem-4 wdr-5.3 hcp-1
deps-1 mes-4 gsox-1 C50F2.2 zwl-1 efl-1 npp-21 F31F6.2 drsh-1 hrde-1 wee-1.3 K12D12.5 tba-1 lotr-1 snpc-4 smc-3 ubr-5 B0205.9 citk-2 ced-3 Y43E12A.3 plk-1 ubq-1 gld-3 exo-3
emb-5 puf-11 drp-1 meg-2 W04A8.6 mex-1 C27D9.1 bub-3 ulp-1 npp-14 chk-1 klp-19 mat-1 usip-1 Y48G1C.8 npp-5 brf-1 C50B6.3 tim-1 sun-1 F52B5.2 T19H12.2 orc-4 pcn-1 zyg-9
